# PMC3650620 F4

Organism: Homo sapiens
Source: Enrichr library PFOCR Pathways 2023
Set type: genes read from a pathway figure of a published paper
Resource: https://pfocr.wikipathways.org/

Genes (12):
IL6, IRS1, MIF, MTOR, NLRP3, STAT3, TLR4, TNF, TRADD, TRAF2, TRAF3, TRAF6

Study: PMC3650620
